Gene set: MP_ENLARGED_PARATHYROID_GLAND
Species: Mus musculus
Database: MSigDB 2026.2.Mm, Mammalian Phenotype Ontology
Description: increased size of the two small, paired endocrine glands, usually found embedded in the connective tissue capsule on the posterior surface of the thyroid gland; they secrete parathyroid hormone (PTH) that regulates calcium and phosphorous metabolism
Exact source: MP:0003112

Members (6):
Pth Casr Cyp27b1 Men1 Pthlh Vdr
